# GO0032760 positive regulation of tumor necrosis factor production

Organism: Mus musculus
Source: miEAA, miRWalk GO mature

microRNAs (9):
- mmu-let-7e
- mmu-let-7e-5p
- mmu-miR-124-3p
- mmu-miR-134-5p
- mmu-miR-146a-5p
- mmu-miR-155-5p
- mmu-miR-34b-5p
- mmu-miR-375-3p
- mmu-miR-425-5p
